# MP_ABNORMAL_PULMONARY_INTERALVEOLAR_SEPTUM_MORPHOLOGY

Organism: Mus musculus
Source: MSigDB 2026.2.Mm, Mammalian Phenotype Ontology

any structural anomaly of the tissue intervening between two adjacent pulmonary alveoli, which consists of the basement membranes of alveolar-lining epithelium (mostly type I pneumocytes) and capillary endothelium; thicker alveolar septal regions may also contain elastic fibers, collagen, interstitial cells, smooth muscle cells, mast cells, lymphocytes and monocytes

Members (56):
Kl, Hat1, Hnrnpa3, Abca12, Pot1a, Kdm6b, Errfi1, Ndst1, Mapk8ip3, Zmynd10, Hck, Hoxa5, Fbn1, Atp7a, Cdk10, Robo1, Slc27a4, Gak, Rab38, Cux1, Gyg1, Cav2, Dusp1, Adra2b, Lpo,
Zswim8, Pkdcc, Sgpl1, Nr3c1, B4galt1, Fbxw7, Tgfb3, Ace2, Dnaaf3, Ctsk, Mmp14, Npc2, Abca3, Npc1, Sftpd, Crh, Ltbp4, Pdgfa, Tmem38b, Epas1, Tomm5, Tie1, Cav1, Dpp4, Man1a2,
Sftpc, Nos3, Egfr, Vegfa, Pdpn, Trps1

Exact source: MP:0010900
